Organism: Mus musculus
Source: Mouse Genome Informatics, Mammalian Phenotype annotations of single-gene genotypes

Genes whose perturbation gives this phenotype (7):
- Foxc1 (forkhead box C1): Foxc1<ch>/Foxc1<ch>
- Gtf2ird1 (general transcription factor II I repeat domain-containing 1): Gtf2ird1<Gt(XE465)Byg>/Gtf2ird1<+> PMID:19109438
- Hspg2 (perlecan (heparan sulfate proteoglycan 2)): Hspg2<tm1Ref>/Hspg2<tm1Ref> PMID:10579729
- Ski (ski proto-oncogene): Ski<tm1Cco>/Ski<tm1Cco> PMID:9284043
- Sp8 (trans-acting transcription factor 8): Sp8<tm1Smb>/Sp8<tm1Smb> PMID:23872235
- Tcof1 (treacle ribosome biogenesis factor 1): Tcof1<tm1Mjd>/Tcof1<+> PMID:10888597
- Wdr19 (WD repeat domain 19): Wdr19<twto>/Wdr19<twto> PMID:22228095

Phenotype: absent frontal bone
absence of the bone forming the forehead and roof of the eye orbit
Identifier: MP:0004376
Parent terms: is a abnormal frontal bone morphology; is a decreased facial bone number
